Organism: Sus scrofa
Source: Gene Ontology annotations
Aspect: biological process
Evidence codes: ISS sequence or structural similarity

Genes annotated directly (1):
- SLC44A4 (solute carrier family 44 member 4): involved in, ISS

Further genes annotated to more specific terms (1):
TMEM132E

GO term: neuromast hair cell development
The process whose specific outcome is the progression of a neuromast hair cell over time, from its formation to the mature structure. A neuromast hair cell is a hair cell that acts as a sensory receptor of the neuromast; it is morphologically polarized as a result of the relative position of the single kinocilium and the clusters of stereocilia on its apical surface. Cell development does not include the steps involved in committing a cell to a specific fate.
Identifier: GO:0035675
Parent terms: is a neuron development; part of neuromast hair cell differentiation
Child terms with annotated genes: posterior lateral line neuromast hair cell development (1)
